Organism: Homo sapiens
Source: TargetScan Human 7.2
Method: predicted from conserved seed matches in 3' UTRs; 8mer sites are usually the strongest, then 7mer-m8 and 7mer-A1

Predicted targets whose best site is 7mer-a1 (358):
IGLON5, STXBP5, EIF2B2, EPHA3, ALDH6A1, PEG10, YTHDF3, LCOR, TMX4, AGAP1, OSTF1, USP47, P4HA2, SH3RF3, DNAJC1, SULF2, MYRIP, NEFM, NEXMIF, AC140061.12, NUMBL, ENSG00000197991, CDK6, NID2, TTC39C,
CPED1, CERT1, RTCA, GHR, GTF2I, CEP20, RTL9, CALU, CNOT2, PPARGC1B, COL15A1, DENND11, NCOR1, DNAJB9, MMP11, DNAAF9, GRIN3A, CRTAP, TMEM65, TENM2, MSI2, CPEB2, MTMR12, POGLUT1, APPBP2,
STAB2, SLC25A4, DCPH1, GK5, SLC6A15, DLC1, WASL, USP44, SRGAP3, PTAR1, AC023632.1, PRDM1, NRK, SREK1IP1, MFAP3L, PCYOX1, GPR137C, ARL5B, DENND6A, RAG1, FSD2, SYT2, SPEG, UGGT1, LRRC59,
RORC, POC1B-GALNT4, CFL2, SLC16A9, COL9A3, ZNF451, ATXN7L3, LIMD1, GPATCH3, PANX2, RIMS3, DNAJB14, SMIM13, ZNF462, EIF5B, ZPLD1, SULF1, CCNJL, COL4A1, VGLL3, ADCY9, ACVR2A, OLR1, AGO1, RBFOX1,
MEGF11, AGO4, GOPC, TMEM178B, CRK, LOXL4, KPNA4, LBH, BTBD3, EPHA4, CASKIN1, LRFN4, SEC14L1, CPEB3, SPTBN4, ARHGEF7, USP21, TSC22D2, RNF217, RNF38, CELF1, B3GAT1, BSN, BCAP29, ASAP1,
SKIDA1, HSPE1-MOB4, ATP2B4, ADAMTS1, BLOC1S5, DUSP1, ZSWIM4, BNC2, GRIK2, SLC38A9, TET2, TSPEAR, GABRB1, SYT1, MBTD1, DUSP9, DZIP1, RALGPS1, KDM3A, SCYL3, MEIS2, TRIB1, COL11A1, ACAP3, CALM1,
TAB2, VASH2, PRR18, IL10, KCNJ6, GRAMD1B, THBS1, RAB8B, HCFC2, RCSD1, BMPR1A, ADIPOR2, CEBPD, CEP85L, EGLN2, ATG16L1, FHIP2B, WDFY2, USP49, COL4A5, OTUD3, RCN1, LEPROTL1, SUCLG2, CLOCK,
CACNA1E, LUC7L3, SPOCD1, TRPM6, CNNM2, THOC2, RNF44, HK2, GDPD1, MEX3A, IDH2, FRS2, SLC9A9, BTG2, ENTREP2, PAX3, COL4A2, YAF2, TMTC3, XRN1, NKIRAS2, MVB12B, POGZ, VSNL1, PMAIP1,
CCND1, NEK9, ATXN7L3B, VAV3, REEP1, SPIRE1, VCPIP1, CYTH3, NLN, WAPL, TMEM233, IKBKE-AS1, TMEM26, IL6R, TSPAN2, MEIS1, GOLGA4, HAND2, SREK1, KCNQ4, S100A8, NIPAL4, STYX, NCBP3, ACVR2B,
PDHB, FAM43A, FKRP, RRAGD, SH2B3, SURF4, HIPK2, PPARGC1A, STRBP, CEP164, HOXA9, LMLN, PPP3CA, CILK1, MYCN, MGA, DICER1, PKN2, ARL6IP6, CSRNP3, ANKRD52, HNRNPA1, FBXL19, MON2, KIF2A,
NPEPL1, PIK3IP1, DPYSL3, STARD3NL, SLC30A4, CNOT6L, CHD9, STARD9, GNS, INO80D, NAA20, STK24, KCMF1, ARMC8, ADAMTS14, ETV3, ALKBH1, FBXO30, MYCL, BAHD1, DUSP4, SBK1, MED6, RB1, GABPA,
SENP5, DUSP7, GRIN2B, PRR14L, MOSMO, TRIB2, POU6F2, FNDC3B, COL9A1, KCTD15, CCND2, IKZF2, PURB, TLNRD1, MAP3K3, FAM135A, CDYL, GAREM1, ST3GAL1, YPEL2, BMP2, GALNT4, CAPN3, BDP1, ABHD17C,
FGF5, MARCHF9, RAB30, CBARP, PYGO2, MIOS, BMP5, RBFOX2, SLCO5A1, INTU, INPP5A, CHD7, HECTD2, CALN1, DST, TUT4, PHACTR2, ZKSCAN5, DMP1, SOX6, MLLT10, NHLRC2, ARL5A, SLC7A14, IPO11,
FARP1, ANGPTL2, SNAP23, PPTC7, CPEB4, BCL7A, GABRA6, PXDN, CECR2, FOXP1, KCNC2, ARK2C, HOXA10-HOXA9, CHSY3, CACNA1I, OTOF, RAVER2, HAS2, STARD13, MEF2C, ITSN1, TRHDE, GALNT2, MOB4, TASOR,
DAB1, SECISBP2L, TMC7, KPNA1, TECPR2, CSNK2A1, TEX261, POU2F1

Predicted targets whose best site is 7mer-m8 (432):
AAK1, ABCB9, ABCC10, ACER2, ACER3, ACP3, ACVR1B, ADAM15, ADAMTS5, AFF2, AKAP19, AKAP6, ALPK3, AMOT, ANKRD46, AP1S1, APBA1, APC2, ARFGEF3, ARHGAP20, ARHGEF15, ARID3B, ARL4D, ARRDC4, ASPNAT,
ATP2B3, ATXN1L, B3GAT3, BACE2, BBX, BEND4, BIN3, BLOC1S6, BRWD3, BTBD9, BTF3L4, BZW1, BZW2, C19orf47, C3orf52, C4orf54, CACFD1, CACNB4, CACNG4, CADM2, CARNMT1, CASK, CASP5, CBFA2T3, CBX2,
CCDC141, CCDC144A, CCL3, CCL3L1, CCL3L3, CCNT2, CCNY, CCSAP, CD86, CDC25A, CDC42SE1, CDCA8, CDH22, CDIN1, CDK14, CEP135, CERCAM, CGNL1, CHD4, CHRD, CHST3, CHUK, CLASP2, CLP1, COL14A1,
COL1A1, COL24A1, COL27A1, CPD, CPM, CPSF4, CRBN, CRCT1, CRY2, CTIF, CTNS, CTPS1, CYP46A1, DAPK1, DCAF15, DCX, DDN, DHX57, DIAPH2, DIPK2B, DKK3, DLST, DNAH10OS, DNAJA2, DNAL1,
DOCK3, DPF2, DYRK1A, E2F2, E2F5, EDA, EEA1, EEF2K, EIF4G2, ELF4, ELK4, ELOVL4, ELP1, ENSG00000258465, EOGT, ERGIC1, ERGIC2, ERO1A, ERP29, ESPL1, ETNK1, ETNK2, EXOC5, EZH1, FADS3,
FAM234B, FASTK, FBXO21, FBXO32, FNDC3A, FOXP2, GAB2, GALC, GALNT15, GATM, GLRX, GNAL, GNG5, GOLGA7, GPAT3, GPATCH2, GPR137, GPR156, GPR157, GPR63, GREB1, GRK3, GRPEL2, GSG1L, HABP4,
HBEGF, HDX, HECTD4, HIC1, HLF, HMGA1, HOOK1, HOXC11, HOXD1, HTR1E, HTR4, ICOS, IKBKE, INTS6L, IQCB1, ISLR, ITGA1, ITGB3, ITGB8, JOSD1, KATNBL1, KCNC1, KCNC3, KCNC4, KCNJ3,
KCNV1, KCTD10, KCTD16, KIAA1549, KIAA1958, KLF9, KLHL13, KLHL23, KLHL31, KLK10, KPNA5, KREMEN1, LCORL, LDB1, LGR4, LIMD2, LIMK2, LONRF3, LORICRIN, LPGAT1, LRATD2, LRRC10B, LRRC20, LRRC8B, LTN1,
LYVE1, MAP3K2, MAP3K9, MAPK1IP1L, MARS2, MATCAP1, MBTPS2, MDFI, MEF2D, MGAT4A, MGAT4EP, MGLL, MIB1, MIEF1, MLXIP, MPST, MSANTD3, MSN, MTMR3, MTUS1, MYO1F, MYO5B, MYORG, NAA30, NALF1,
NAPEPLD, NCOA1, NEDD4L, NIPA1, NKAP, NKAPD1, NKD1, NLK, NME4, NME6, NNT, NOS1, NOVA1, NRAS, NSD1, NSMCE2, NUP155, NXT2, OSBPL3, OTUB2, P2RX1, PAK1, PALM3, PARD6B, PAWR,
PBX1, PBX2, PBX3, PCYT1B, PDGFB, PDP2, PDSS1, PGM2L1, PGRMC1, PHF8, PI4K2B, PIAS4, PIGA, PITPNM3, PKIA, PLA2G15, PLAGL2, PLCXD3, PLD3, PLD5, PLEKHH1, PLEKHO1, PLPP6, PLXNA2, PLXNA4,
POLR3D, PPP1R12B, PPP1R16B, PPP2R2A, PRKAB2, PRLR, PRSS22, PSENEN, PSORS1C2, PTPRU, PXMP4, RAB11FIP4, RAB15, RAB22A, RAB40C, RADIL, RALB, RASL10A, RASL10B, RBPJ, RDH10, RFX6, RGMA, RGS16, RGS17,
RIOK3, RNF152, RNF20, RNF7, RPS6KA3, RPUSD2, RRP1B, RSF1, RSPO2, RUFY3, RUNX1T1, SACK1G, SAMD12, SAP30L, SBNO1, SCARA3, SCN5A, SCRT2, SCUBE3, SDK1, SEC31B, SFMBT1, SLC10A7, SLC16A14, SLC20A1,
SLC25A24, SLC25A27, SLC25A32, SLC26A9, SLC30A7, SLC31A1, SLC45A4, SLC4A4, SLC5A6, SLC6A1, SLC8A2, SLF2, SLK, SMAD2, SMARCAD1, SMARCC1, SMCR8, SNN, SNX16, SNX17, SNX30, SOCS1, SOCS7, SOST, SOWAHA,
SOX13, SP8, SPATA13, SPATA2, SPINDOC, SPRED3, SPRYD4, SREBF2, SSH1, ST8SIA1, STAT3, STIMATE, STK40, STOX2, STRN, SWT1, SYNJ2BP, TAOK1, TARBP2, TBX5, TEAD3, TGDS, THRA, TIA1, TIMM17B,
TMED5, TMEM121B, TMEM135, TMEM143, TMEM255A, TMEM41A, TNFAIP3, TNIK, TOB2, TPP1, TRIM41, TRIOBP, TSC1, TSPAN18, TSPYL5, TUSC2, TXLNA, TXLNG, UBE2G2, UBN2, UGCG, ULK2, UNC5A, USP24, USP32,
USP38, USP6, UTP15, VANGL2, VCF1, VEZT, VPS26B, WNK3, WNT1, XKRX, YBX2, ZBTB10, ZBTB26, ZBTB37, ZBTB5, ZC3H10, ZCCHC3, ZNF24, ZNF282, ZNF354A, ZNF354B, ZNF362, ZNF391, ZNF512B, ZNF516,
ZNF641, ZNF644, ZNF652, ZNF697, ZNF70, ZNF710, ZNF740

Predicted targets whose best site is 8mer (417):
POLR2D, TNFSF9, AC010441.1, TOR1AIP2, HELZ, USP12, EDEM3, DVL3, SUB1, KLHL6, DPH1, SLC6A5, TTC31, AMMECR1L, TMPPE, KHNYN, FAS, RDX, CPA4, CCL7, PRDM5, ANKFY1, MTDH, PDPR, MAP3K13,
SLC16A10, ANKRD33B, EDN1, STEAP3, PLEKHA8, CLPB, GYG2, ADGRL3, C8orf58, LYSET, CLCN5, ADAMTS8, ZBTB16, CNTRL, B3GNT7, WNT9A, TGFBR3, RAB3GAP2, WNT9B, SLC60A1, ENTPD7, CHIC1, QARS1, DPP3, GPC4,
POTEG, A1CF, ACSL6, CCDC93, ONECUT2, CDKN1A, FASLG, PARP8, GDAP2, FZD4, ZNF583, C1GALT1, CANT1, DMD, ADRB1, ERCC6, ZNF74, GALE, RNFT1, RIMOC1, TRIM67, SYT11, AMER3, LIN28A, AIFM1,
FBXO45, ADRB3, PXT1, LBR, ARID3A, LMX1A, XK, SLC66A1, ZNF620, AC068987.1, IGF2BP3, BSND, SLC2A12, DORIP1, ENSG00000267157, KATNAL1, STX17, G3BP1, PDE12, HIC2, AKT2, GXYLT1, CDV3, ROBO1, RBMS1,
KLHL36, GREB1L, TAF9B, BCAT1, NDST2, DTX4, PRKAA2, LRIG2, PDZD8, TNFRSF1B, IPO9, SENP2, E2F6, SLC30A6, PRRX1, KMT2E, DNAJC10, POTEE, KCNA6, RNF170, CYP19A1, SLC35D2, TMEM167A, PAX2, C9orf40,
XYLT1, SCN4B, APBB3, SMUG1, WIPI2, HDLBP, TMPRSS2, ZNF275, THRSP, NEMP1, YOD1, INSR, ATG4B, POTEM, ABCC5, MBD2, GCNT4, MICAL2, ICMT, LINGO1, DDX19A, CD200R1, KCNJ11, COL1A2, MAP4K3,
PRKAR2A, CCR7, SRGAP1, MXD1, BACH1, PEX11B, MDM4, GDF6, HS2ST1, KCTD21, ZNF280B, UFM1, GOLT1B, GPR132, PTPRD, SLC25A18, AKAP5, FRMD5, ATP6V1C1, MRS2, CHRNA7, PRMT2IP, KIF21B, ZNF10, FSTL4,
SEMA4G, GAN, PRPF38B, PRORP, XPOT, YY1, KCNK6, IGF1R, BEGAIN, ZC3H3, ATP2A2, PAG1, SRD5A3, RAMAC, PUDP, MAP4K4, EIF2S2, ZNF200, CDK8, ZBTB39, MED28, SLC52A3, KLHDC8B, IGDCC4, XKR4,
KLF8, LSM11, ABL2, TET3, SLC10A6, NOL4L, SEC14L5, RICTOR, SIRAL2, CASP3, AHCTF1, DNA2, PTAFR, GNPTAB, PARM1, ZNF473, CBL, DUSP16, ZNF689, ZNF566, CEMIP2, SMC1A, NR6A1, IGF2BP1, CDC34,
COIL, NTN1, DYRK2, DTX2, TRIM71, SEMA4C, CCNF, IGF2BP2, GPAT4, MED8, XKR7, DCUN1D3, SNX6, NAP1L1, HMGA2, IRGQ, PLEKHG7, AEN, SEC16B, WARS2, PLXND1, MYCBP, IGSF1, GPR26, AASS,
ZBTB8B, MAP3K1, AMT, DDX19B, CBX5, GALNT1, PCTP, SYNCRIP, LIN28B, NEK3, STX3, GABBR2, IRS2, TTL, LRIG3, PCDH19, SCN11A, SLC60A2, TRANK1, CMTM6, COL3A1, KMT2D, PACS2, SCN8A, AC008443.1,
DSG3, FZD3, LIPT2, SUV39H2, FNIP1, B3GALT1, SKIL, ZSWIM5, INTS2, ONECUT1, GJC1, RBMS2, PLA2G3, PALD1, HIF3A, FAXC, ONECUT3, SMIM3, THAP9, ACVR1C, ARHGEF38, ATOSB, IGF1, PPP1R15B, ATAD2B,
TRABD, SCD, GAS7, ZNF341, ATPAF1, ATP8B4, NHLRC3, CLDN12, DDI2, SOCS4, FAM222B, EGR3, SALL3, CHRFAM7A, CRB2, ZNF774, UTRN, REL, KIAA0930, GPR61, KCTD17, PLXNC1, TP53, NGF, PCGF3,
ARHGAP28, PAPPA, ADRB2, FRMD4B, MAPK8, HIP1, CCNJ, TMOD2, IL13, RRM2, PIGU, SEMA4F, ERCC4, CCDC71L, WDFY4, DLGAP4, NYNRIN, GJA9, HOXB1, WDR37, AGO3, ANKRD28, SLC12A9, FIGN, SNX1,
ZFYVE26, ZNF783, GRID2IP, EMB, PLEKHA3, PIK3CA, RASGRP1, RBM38, GEMIN7, TTLL4, MTRES1, LIPH, FREM2, DCUN1D2, TBKBP1, COL4A6, IMPG2, SLC22A23, CTDSPL2, ZNF784, DAGLA, ZNF322, COL5A2, HOXA1, L2HGDH,
SYT7, CYB561D1, VSTM5, HIF1AN, MAPK6, SESTD1, ZNF879, RIMKLA, TFR2, XKR8, TMEM234, UHRF2, FRAS1, RANBP2, SLC1A4, OSMR, CPEB1, SFT2D3, BCL2L1, SALL4, DPH3, IGDCC3, ZNF202, HAND1, TGFBR1,
ARG2, LZIC, FGD6, EFHD2, ZC3HAV1L, SLC5A9, B4GAT1, ADAMTS15, DUSP22, GIPC1, GPCPD1, DARS2, FNIP2, ARPP19, SLC30A1, FGF11, SESN3

microRNA family: let-7-5p/98-5p
